GO term: ErbB-3 class receptor binding
Species: Canis lupus familiaris
Database: Gene Ontology annotations
Description: Binding to the protein-tyrosine kinase receptor ErbB-3/HER3.
Identifier: GO:0043125
Synonyms: HER3 receptor binding
Parent terms: is a signaling receptor binding
Aspect: molecular function
Evidence codes: IEA electronic annotation

Genes annotated directly (2):
- CDK5 (cyclin dependent kinase 5): enables, IEA
- ERBB3 (erb-b2 receptor tyrosine kinase 3): enables, IEA
